Organism: Sus scrofa
Source: Gene Ontology annotations
Aspect: biological process
Evidence codes: IEA electronic annotation

Genes annotated directly: involved in, IEA (4):
- BMP6 (bone morphogenetic protein 6)
- CDH2 (cadherin 2)
- CDK6 (cyclin dependent kinase 6)
- DLL1 (delta like canonical Notch ligand 1)

Further genes annotated to more specific terms (1):
RFX3

GO term: type B pancreatic cell development
The process whose specific outcome is the progression of a type B pancreatic cell over time, from its formation to the mature structure. A type B pancreatic cell is a cell located towards center of the islets of Langerhans that secretes insulin.
Identifier: GO:0003323
Synonyms: pancreatic B cell development; pancreatic beta cell development
Parent terms: is a epithelial cell development; part of type B pancreatic cell differentiation
Child terms with annotated genes: type B pancreatic cell maturation (1)
